# response to progesterone

Organism: Gallus gallus
Source: Gene Ontology annotations
Aspect: biological process
Evidence codes: IDA direct assay; IEA electronic annotation; ISA sequence alignment; ISM sequence model; ISS sequence or structural similarity

Any process that results in a change in state or activity of a cell or an organism (in terms of movement, secretion, enzyme production, gene expression, etc.) as a result of a progesterone stimulus.

Genes annotated directly (8):
- HSP90AA1 (heat shock protein 90 alpha family class A member 1): involved in, IDA (occurs in oviduct) PMID:2779568
- HSPA2 (heat shock protein family A (Hsp70) member 2): involved in, IDA (occurs in oviduct) PMID:2779568
- OVAL (ovalbumin (SERPINB14)): involved in, IDA PMID:6329659
- PGR (progesterone receptor): involved in, IDA (occurs in oviduct) PMID:2779568; IDA (part of stromal cell of ovary; part of oviduct smooth muscle) PMID:8300755
- TGFB2 (transforming growth factor beta 2): involved in, ISS; IEA; ISA PMID:10401723
- TGFB3 (transforming growth factor beta 3): involved in, IEA; ISS
- TGFBR2 (transforming growth factor beta receptor 2): involved in, ISM PMID:12589747
- ZP3 (zona pellucida sperm-binding protein 3): involved in, ISS

Genes annotated directly: involved in, IEA (6):
ABHD2, NR1H3, PTGER2, UBE3A, WBP2, YAP1

Further genes annotated to more specific terms (1):
- VPS54 (VPS54 subunit of GARP complex)

Identifier: GO:0032570
Synonyms: response to progesterone stimulus
Parent terms: is a response to steroid hormone; is a response to ketone
Child terms with annotated genes: cellular response to progesterone stimulus (1)
